# regulation of synapse pruning

Organism: Bos taurus
Source: Gene Ontology annotations
Aspect: biological process
Evidence codes: IEA electronic annotation

Any process that modulates the frequency, rate or extent of synapse pruning.

Genes annotated directly: involved in, IEA (5):
ADGRB3, SARM1, PLXNC1, VANGL2, NGEF

Further genes annotated to more specific terms (1):
- KCNK13 (potassium two pore domain channel subfamily K member 13)

Identifier: GO:1905806
Synonyms: regulation of synapse clearance; regulation of synapse disassembly; regulation of synapse elimination; regulation of synapse removal
Parent terms: is a regulation of synapse organization
Regulates: regulates synapse pruning
Child terms with annotated genes: regulation of excitatory synapse pruning (1)
